# syndromic microphthalmia 6

Organism: Homo sapiens
Source: Alliance of Genome Resources disease annotations
Evidence codes: IAGP association of genotype and phenotype

A syndromic microphthalmia characterized by clinical anophthalmia or microphthalmia, retinal dystrophy, and/or myopia, associated in some cases with cerebral anomalies that has material basis in heterozygous mutation in the BMP4 gene on chromosome 14q22.2.

Associated genes (1):
- BMP4 (bone morphogenetic protein 4): implicated, IAGP

Identifier: DOID:0111805
Synonyms: Anophthalmia, Clinical, With Micrognathia, Malformed Ears, Digital Anomalies, And Abnormal External Genitalia; Bakrania-Ragge syndrome; BMP4-RELATED SYNDROMIC MICROPHTHALMIA; MCOPS6; Microphthalmia And Pituitary Anomalies; microphthalmia with brain and digit anomalies
Parent terms: is a autosomal dominant disease; is a syndromic microphthalmia; is a Urogenital Abnormalities; is a Congenital Limb Deformities; is a Nervous System Malformations
